Organism: Homo sapiens
Source: GenCC gene-disease validity submissions

Genes (1):
- PALLD (palladin, cytoskeletal associated protein): limited (autosomal dominant, Ambry Genetics)

Disease: pancreatic cancer, susceptibility to, 1
Identifier: MONDO:0011739
